Organism: Homo sapiens
Source: ChEA3 tissue library, liver
Content: genes co-expressed with the factor in samples of this tissue

Co-expressed genes (300):
TBC1D9, ELAPOR1, CTD-2046J7.1, PRLR, ITIH6, GRAMD4P8, TNRC18P1, ERBB4, GATA3, RP11-124L9.2, IRX5, PRR36, SYCP2, PGR, HCAR1, HNRNPA1P14, RP11-557C9.1, THSD4, KB-1562D12.2, NKAIN1, RP11-88E18.1, CST9, GPR139, ESR1, PROB1,
EVL, CTD-2008P7.6, ZNF107, RP11-575N15.1, BRIX1P1, PXDNL, CASZ1, LLNLR-304A6.2, SDK2, CELSR1, HIVEP3, RP11-16O13.1, BCL2, PRR12, RP11-497H16.5, DACH1, PBX1, CELSR2, WASF5P, LMX1B, SPDEF, RGS22, ARHGAP35, TMEM212, RAD17P1,
CFAP54, TESMIN, BPTF, ARSG, AC012513.4, GNRHR2, PIK3R3, TTC6, CHCHD3P1, NHLH2, SRGAP1, CLSTN2, NEDD4, INPP5J, HERC2P5, HERC2P8, ZNF610, ARHGEF38, ORC4, ASB3, C4orf36, FTO, NUFIP2, PHF21B, ZNF808,
MRTFB, RIMS1, ZNF138, ARHGAP32, BCAS3, HOXB13, GSG1, ADCY1, FAM222B, RP11-153M7.3, SPC25, ODF2L, POTEI, TBC1D8B, MED13L, ZNF83, ARFGEF3, PATJ, MLPH, ZNF415P1, CYSLTR1, TFAP2A, ZNF587, ACBD7, ZNF91,
ZNF814, MAPT, TPSG1, XKR9, RP11-124L9.1, REPS2, PARP15, RP5-996D20.3, ZNF609, ARID2, CAPN13, MTND2P31, ZNF552, NBPF4, VWA2, KRTAP4-16, SLC25A39P1, TEAD2, AFF3, OPHN1, ZNF92, SLC39A6, NBPF6, MTCL2, RP11-1264N5.1,
LONRF2, CRACR2A, AC004813.1, RP11-486B10.4, KMT2D, NCKAP5, WDPCP, RP11-311D14.1, KLHL33, ASTN2, ARID1A, PRKACB, ST6GALNAC2, PKNOX2, MTND5P18, MIPOL1, NAALADL2, FAM27E2, RP11-115D7.3, COL28A1, MTND5P19, CYP4Z2P, RASEF, KLF8, FAM241A,
KMT2C, ANKMY1, ABO, GYG2P1, TMEM268, AL050303.11, PREX1, BLTP2, CBX1P2, RP11-216M21.1, SYTL2, LA16C-431H6.6, C1QBPP2, SRARP, MYO6, HTN1, ZNF766, PHF12, SIPA1L3, RP11-98J23.1, TP53I11, USP17L19, GUSBP3, MTND5P24, WNK4,
DPRXP4, HMGN1P36, SPEN, FSIP2, BCAS1, ZNF680P1, ZNF528, ZNF793, HNRNPA3P11, SYNE2, RP11-346M5.1, SUPT6H, RUNX1, ATP9B, SULT1B1, RP11-376N17.4, CDKL5, BMPR1B, KAT6B, RERE, SFT2D2, KDM4B, INPP4B, VAV3, PDZD2,
EP300, ALMS1, SLC9A4, IGF1R, TLE3, TCTN1, POLR2J3, ABCC11, MED13, ZNF587B, CACNG4, RP13-213K19.1, KPNA5, SERTAD4, CACNA2D2, SPDYE3, CMYA5, ZNF440, RP11-436M15.1, ZNF736, AC017081.1, AC017081.3, MYB, PTPRT, RP11-452D2.2,
FABP5P14, ZNF701, CHD6, SCGB2A2, NCOA6, SPDYE16, POTEKP, SLC25A24P2, MTND5P30, PHC3, ZNF43, TANC2, ARHGAP8, RSKR, FAM227A, HNRNPA1P57, SRGAP3, PCDHGA5, AL136097.1, ZMYND8, SMAD2, AL023875.1, TRPM4, RAB6C, CPB1,
FRK, TULP4, TMEM182, SLC35E2B, SARM1, APPBP2, ANKHD1-EIF4EBP3, RP11-402K9.1, CEP126, ADGRV1, EEF1GP6, NHSL2, CH17-64J14.4, NAIP, ZNF611, MECP2, CA12, ZFHX2, LRGUK, OR4C5, FOXA1, INSYN2A, KIF16B, MNMIP1, NFIC,
ASH1L, RP11-269G24.8, SRCAP, ZNF562, TMEM63C, MORC4, SEPHS1P1, SYT1, PCDHA4, CIAPIN1P, RP5-1000K24.2, FGF7P1, RPS6KA5, CACNA1D, ZNF347, RPAP2, SHANK2, TGIF1P1, H4C12, RP11-383B24.3, SYMPK, ZSCAN30, PPM1D, ZNF473, GREB1L

Transcription factor: TRPS1 (transcriptional repressor GATA binding 1)
